# NR1H4 (nuclear receptor subfamily 1 group H member 4)

Organism: Homo sapiens
Source: ChEA3 tissue library, fibroblast
Content: genes co-expressed with the factor in samples of this tissue

Co-expressed genes (300):
GSTA10P RP11-290L1.6 REXO1L8P RP5-837O21.2 LLNLF-136C3.1 OR52E3P MTND4P20 PROP1 PLEKHG7 OR4G11P RP1-142F18.2 ACTR3BP6 GPR45 RP11-159K7.1 DUSP8P2 IL13 SLC25A6P1 AC019178.3 GAPDHP52 ENPP7 RP11-1223D19.5 VN1R87P RP11-191L9.5 AC008694.3 LHFPL3
KLK12 THAP12P6 R3HDM2P2 DUX4L9 SPATA31D1 RFX6 TMEM252 TNRC18P3 AC060834.2 PRAMEF33 POU4F2 RS1 TGM6 FGFBP2 TRAF6P1 RP11-417L14.1 NLRP4 CCDC179 CLEC6A SLC22A7 RP11-333A23.2 U40455.1 MED15P6 DPPA5 MEIOSIN
OR7E37P FAM197Y8 HAO2 PNCK FIGNL2 SLC16A11 NF1P7 DLX5 GIMAP4 SLC6A10P C1orf87 DUSP8P1 CLEC12B UCP3 TUBAL3 NRG2 VSIG8 RP11-885B4.2 WDR87 CYP1D1P GABRA1 SH2D7 RP11-15K19.2 RPL23AP35 KRTAP4-16
PCDH8P1 PRODH2 HS3ST4 SNX18P12 RBBP8P1 UPP2 NOXRED1 RP11-350E12.5 TMCO5B FOXI2 AC026369.1 PAH PHACTR3 DUX4 SUCLG2P4 AFF2 SACK1B AC112198.1 ATP13A4 EXOC3L4 RP4-791K14.2 FZD10 SPDYE7P ANKRD34A ARHGAP30
GARIN1B UCN3 MYO16 DPEP3 GAD2 IFNL3P1 STAR NTNG2 KLRK1 SETP22 EPHA6 FASLG GDF7 AC096664.1 PURG RP11-54D18.2 RLIMP2 BSN RP13-608F4.5 SACK1H DLX3 OR7E148P OTOA ANKRD20A9P PROCA1
RP1-296G17.3 RD3 ADAMTS18 RP11-329N22.2 PHB1P9 NAA11 NKD2 MTCO1P24 DGAT2 TSPAN32 MESP2 LMOD2 MAFA CHRD SEZ6L PKHD1L1 EMCN ZNF837 POU3F3 KLF15 TNFRSF17 RP5-928E24.4 RP11-252A24.2 PLB1 AC004019.10
USH2A SLITRK2 ERLIN2 MUC6 AC009487.6 AICDA SKOR2 MEIG1 VSX1 ARK2C GABRA3 TBR1 LDLRAD4 ADPRHL1 HS3ST2 BRSK2 OPRL1 RIPPLY3 PCBD2 PPIAL4G LRFN1 AC008686.1 NOVA1 RP11-638L3.4 PPP1R9A
MICAL2 RAB26 GS1-309P15.4 SHISA9 ASIC4 PCYT1B ANGPT4 VXN MDGA2 DYDC2 MOBP IL31RA AC004386.4 RND1 IQCN CRB1 CSPG5 PTPRO CCDC170 ABC7-42418200C9.1 DMRTA1 MIR9-1HG FAM110D PSD4 AC092638.2
NANOGP1 FLRT1 RASA4B ITPRID1 SLC12A1 FOXO3B ADRB3 CCDC78 GDF5-AS1 ATP8A2 SNTN SPTSSB DOK3 C1QC ADRB1 CCL16 CD180 FAM180B CTD-2062F14.2 MAS1 TCEANC KB-1980E6.2 KCNJ16 HNF1B POM121L9P
TMPRSS11B FOXB1 GAN SKIDA1 PFN4 ADCYAP1R1 FAM124B TRMT9B YBX1P10 DDX43 DCAKD AC026271.5 RP11-333E13.4 FUT2 CDC42BPG CD300E HS3ST3B1 GSTO2 SAMD14 ZNF688 NMNAT2 MICA RP11-175B9.3 PAX6 SYT12
ADAM28 RAB37 BCL10 CCR6 BX004987.1 SDK2 PXYLP1 KDM6B ASPA DNAJB5P1 PPIE AFMID SENP2 AC083899.1 PAK5 MSX1 TMEM41A SLC16A10 AC074141.3 CDH8 KIR2DS3 DOK2 RP5-1187M17.10 TRAF3IP3 ARHGAP4
TEX2 RPLP0P2 ICA1 APOA2 UBE3D NAIF1 FBF1 CTC-479C5.12 RP11-822E23.6 KDM3B LASP1NB PPP1R1C FIS1 SCLY LMNTD1 SRARP GATM SRRM4 DNAJB13 ETV3 DAPK2 ZNF48 DLX6 NOVA2 HTRA4
